Organism: Homo sapiens
Source: MSigDB 2026.2.Hs, GO biological process

Members (6):
ADRA2A, GRIK2, GRM5, TRPA1, TRPM8, TRPV1

Gene list: GOBP_THERMOCEPTION
thermoception
Exact source: GO:0050955
